# sodium:proton antiporter activity

Organism: Rattus norvegicus
Source: Gene Ontology annotations
Aspect: molecular function
Evidence codes: IBA biological aspect of ancestor; IDA direct assay; IEA electronic annotation; IMP mutant phenotype; ISO sequence orthology; ISS sequence or structural similarity

Enables the transfer of a solute or solutes from one side of a membrane to the other according to the reaction: Na+(out) + H+(in) = Na+(in) + H+(out).

Genes annotated directly (14):
- Chp1 (calcineurin-like EF-hand protein 1): enables, ISO
- Chp2 (calcineurin-like EF hand protein 2): enables, IDA PMID:12576672
- Slc9a1 (solute carrier family 9 member A1): enables, IMP PMID:16002403; IDA PMID:18321853; IEA; IBA; 1 more
- Slc9a2 (solute carrier family 9 member A2): enables, IDA PMID:7683411; IDA PMID:8244989; IEA; IBA; 1 more
- Slc9a3 (solute carrier family 9 member A3): enables, IDA PMID:11880335; IDA PMID:12907430; IEA; IBA; 1 more
- Slc9a4 (solute carrier family 9 member A4): enables, IDA PMID:8944646; IEA; IBA
- Slc9a5 (solute carrier family 9 member A5): enables, IDA PMID:9933642; IEA; IBA; ISO
- Slc9a6 (solute carrier family 9 member A6): enables, IEA; IBA; ISO
- Slc9a7 (solute carrier family 9 member A7): enables, IEA; ISO
- Slc9a8 (solute carrier family 9 member A8): enables, IDA PMID:18209477; IDA PMID:22088432; IEA; IBA; 1 more
- Slc9a9 (solute carrier family 9 member A9): enables, IEA; ISS; IBA; ISO
- Slc9b2 (solute carrier family 9 member B2): enables, ISO
- Slc9c1 (solute carrier family 9 member C1): enables, IEA; IBA
- Slc9c2 (solute carrier family 9, member C2 (putative)): enables, IEA; IBA

Further genes annotated to more specific terms (2):
- Slc38a3 (solute carrier family 38, member 3)
- Slc38a5 (solute carrier family 38, member 5)

Identifier: GO:0015385
Synonyms: sodium/hydrogen antiporter activity; sodium:hydrogen antiporter activity; sodium:hydrogen exchange activity; sodium:hydrogen exchanger
Parent terms: is a sodium ion transmembrane transporter activity; is a metal cation:proton antiporter activity
Child terms with annotated genes: L-glutamine, sodium:proton antiporter activity (2); L-asparagine, sodium:proton antiporter activity (2); L-histidine, sodium:proton antiporter activity (2); neutral amino acid, sodium:proton antiporter activity (1)
